Neuroendocrine Tumors
Homo sapiens, DisGeNET, all sources

UMLS: C0206754
Class: Neoplastic Process

Score 0.3 or more (11):
MEN1 CDKN1B SSTR2 ATRX DAXX BRAF PTHLH TYMS SSTR1 SSTR3 BAP1

Score 0.1 to 0.3 (24):
- AKT1 (AKT serine/threonine kinase 1)
- CHGA (chromogranin A)
- CTNNB1 (catenin beta 1)
- DNMT3A (DNA methyltransferase 3 alpha)
- ELK3 (ETS transcription factor ELK3)
- EPHB1 (EPH receptor B1)
- MTOR (mechanistic target of rapamycin kinase)
- GAST (gastrin)
- GNA12 (G protein subunit alpha 12)
- GRN (granulin precursor)
- INSM1 (INSM transcriptional repressor 1)
- PIK3CA (phosphatidylinositol-4,5-bisphosphate 3-kinase catalytic subunit alpha)
- PIK3CB (phosphatidylinositol-4,5-bisphosphate 3-kinase catalytic subunit beta)
- PIK3CD (phosphatidylinositol-4,5-bisphosphate 3-kinase catalytic subunit delta)
- PIK3CG (phosphatidylinositol-4,5-bisphosphate 3-kinase catalytic subunit gamma)
- POMC (proopiomelanocortin)
- RET (ret proto-oncogene)
- SLC6A2 (solute carrier family 6 member 2)
- SST (somatostatin)
- SYP (synaptophysin)
- TP53 (tumor protein p53)
- CHEK2 (checkpoint kinase 2)
- SMUG1 (single-strand-selective monofunctional uracil-DNA glycosylase 1)
- CD274 (CD274 molecule)

Score below 0.1, mostly text-mined (456):
ASCL1, CDKN2A, VEGFA, BCL2, ENO2, GCG, NCAM1, EGFR, KIT, MGMT, MYCN, CCND1, CALCA, FOLH1, KRAS, SSTR5, TAC1, NKX2-1, VHL, SCLC1, RASSF1, CCK, ERBB2, GOT1, GRP,
IGF1, SMAD4, NTS, PAX5, PPY, MAP2K7, PTPRF, CXCL12, SDHD, VIP, TP63, DLL3, RHBDF2, CALR, CDK4, CDX2, CHGB, CRH, GCGR, GLP1R, HRAS, HSP90AA1, INS, ISL1, MUC1,
MYC, NEUROD1, NGF, NTRK1, PDGFRA, PGR, RPE65, TEK, TGFA, UCHL1, UVRAG, DLK1, CARTPT, CKAP4, SATB2, H3P10, ABO, ADCY2, ALB, ANGPT2, BDNF, CD34, CD44, CEACAM5, CPE,
CLDN4, CCN2, DNMT1, EGF, EPAS1, PTK2B, FOXM1, FLNA, GATA3, GH1, GHSR, GIP, GIPR, IGF1R, IL1B, IL6, PDX1, STMN1, MKI67, CD200, NTSR1, PAX6, PLCB3, MAPK1, PTEN,
RAF1, RORC, SLC2A1, SLC5A5, SLC18A2, SQLE, TRIM21, STK11, TACR1, TERT, TTF1, TRPV1, PAX8, CXCR4, SCG2, RIPK1, PROM1, INA, HDAC9, BCL2L11, NAMPT, NES, HPSE, OTP, PHLDA3,
PLA2G15, NOCT, B3GAT1, SDHAF2, ACSS2, MIB1, TRPM8, ACCS, SERPINA3, ACR, ACTG1, ACTG2, ACTN4, ACVRL1, ADCYAP1, ADCYAP1R1, PARP1, AFP, AKT2, ALK, ANGPT1, SLC25A4, SLC25A6, APC, XIAP,
APLP1, APRT, FAS, AQP4, ARF1, ATM, ATOH1, ATP4A, AVP, BAX, DST, BRCA2, BRS3, C5, VPS51, CA9, CASP3, CAV1, SERPINA6, CCKBR, CCNE1, CD33, CD36, CD40LG, CDK6,
CDKN2C, CFL1, CGA, CGB3, CEACAM3, CEACAM7, FOXN3, CLU, KLF6, CRABP1, CREB1, VCAN, DAD1, DDC, DMBT1, DPP4, DPT, DSG3, DUSP2, E2F1, EPHB2, ERBB4, ESR1, ESR2, ETFA,
EZH2, F3, FGFR4, FHIT, FOXO1, FLI1, FLII, FLT4, FSHR, GDNF, GFRA1, GHRH, GNA15, GNAS, GSN, GTF2H1, HMGA1, HMOX1, AGFG1, HSPA4, HTC2, HTR2A, TNC, IAPP, IFNA1,
IFNA13, IGF2, IGFBP1, IL1A, IL2, CXCL8, IL9, IL12A, KIF11, KRT5, KRT7, KRT19, L1CAM, RPSA, LCN2, MAOA, MDK, MDM2, MET, MFAP1, CD99, MLH1, MMP7, MSMB, MST1,
MST1R, MTAP, MT-CO2, NUDT1, MUC4, MUTYH, NEFM, NFKB1, NOTCH1, NPY, NOTCH3, NRAS, NT5E, NTRK2, ODC1, TNFRSF11B, PAK1, PAK3, PAX4, SERPINA5, PCYT1A, PITX2, PKD2, PNN, POU4F1,
PPP4C, PRKAR1A, PSG2, PSMD7, PTBP1, PTPRC, PTPRM, PTPRZ1, RARB, RNASE3, SORT1, SCT, SDC1, SDCBP, SDHB, SDHC, SEMA3F, SFRP1, SLC1A5, SLC3A2, SLPI, SOX2, SOX4, SOX11, SSR2,
SSTR4, ST2, STAT3, TAT, TERC, TM7SF2, TNF, TPH1, TPM3, UBE2I, UQCRFS1, VCL, XIST, MAFK, HMGA2, GPR68, SLC7A5, ARID1A, H4C9, FZD4, H4C1, H4C4, H4C6, H4C12, H4C11,
H4C3, H4C8, H4C2, H4C5, H4C13, H4C14, SRPX, LGR5, TNFSF11, PSMG1, SOCS1, TNFRSF25, NRP2, NRP1, GGH, SQSTM1, H1-10, MTA1, ARHGEF2, ZBED1, DCLK1, GCM2, FHL5, ONECUT2, EEF1E1,
DCAF1, CD302, AKT3, HDAC5, INSL5, ZNF197, RABEPK, PAK4, LANCL1, SCML2, YAP1, PRMT5, KHDRBS1, TNFSF13B, PGRMC1, RALBP1, EBNA1BP2, SLC27A4, KLF12, ACOT7, NTNG1, ZHX2, SETD1B, PPWD1, TRAM1,
BRD4, SRRM2, MAPK8IP2, LPAR3, NTSR2, NUP62, BRI3, SNED1, SNORD61, SNORD48, SPINK4, RBMS3, DCTN4, ATRAID, ISYNA1, GHRL, KRT20, TET2, BCOR, LAMTOR1, FBXW7, MEG3, MAML3, TMEM127, USE1,
CTNNBL1, PNO1, EPB41L5, GBA3, NEUROD4, LGR6, UBE2Z, PALB2, ALG9, ATAT1, TET1, PDCD1LG2, TMPRSS13, RPAIN, MAK16, TMEM209, LMLN, MLIP, DNER, AZIN2, CYYR1, MRGPRX3, MRGPRX4, H4C16, TPPP2,
DCBLD2, GPR151, ELOA3P, OXER1, ARX, GPRC6A, MRGPRX1, ARMH1, GADL1, ACTBL2, LIAT1, MIRLET7C, MIR150, MIR155, MIR21, POTEKP, VN1R17P, GPR166P, EID3, MIR375, H4C15, MBOAT4, SNORD95, POTEM, ELOA3BP,
MIR1246, MIR1290, MIR3137, H3P12, AK6, H3P28
